Organism: Danio rerio
Source: FishEnrichr library GO Biological Process GeneRIF Predicted zscore
Set type: genes predicted for the term from their co-expression with genes already linked to it

Genes (62):
snu13b rbp4 hsd17b4 nucleolin tm4sf5 mttp slc26a2 hamp igf1 ssrp1a foxa3 elovl2 cat angptl3 apoa4b.1 utp25 esr2a leg1.2 shbg csad slc16a1b ihha cdo1 onecutl foxa2
cyp2aa9 gata6 cyp27b1 myo1b slc16a7 slco1d1 leg1.1 selenoh sdc2 eepd1 pllp paics f10 esr2b igfbp1a dio1 fbl cldn15lb gpx4a met gamt apoba fgf19 lnx2b cxadr
agt cyp3a65 dio2 tfa gspt1l gcgra slc31a1 hnf1ba igfbp2a pgrmc1 nr5a2 tfr2

Gene set: tetrahydrofolate biosynthetic process (GO:0046654)
